Gene list: PMC7825356-8844261.f3.docx-17-MAPK1 MAPK1
Species: Homo sapiens
Database: Enrichr library Rummagene kinases
Study: PMC7825356
Set type: gene sets mined from supplementary tables of open-access papers
Resource: https://rummagene.com/

Genes (50):
- ADAT3 (adenosine deaminase tRNA specific 3)
- ADPRHL1 (ADP-ribosylhydrolase like 1)
- ALPG (alkaline phosphatase, germ cell)
- ALPI (alkaline phosphatase, intestinal)
- ALPP (alkaline phosphatase, placental)
- B4GALNT3 (beta-1,4-N-acetyl-galactosaminyltransferase 3)
- BRSK2 (BR serine/threonine kinase 2)
- C2CD4C (C2 calcium dependent domain containing 4C)
- CD27 (CD27 molecule)
- CFAP410 (cilia and flagella associated protein 410)
- CHAC1 (ChaC glutathione specific gamma-glutamylcyclotransferase 1)
- COL5A1 (collagen type V alpha 1 chain)
- CYLC2 (cylicin 2)
- CYP4A11 (cytochrome P450 family 4 subfamily A member 11)
- CYP4A22 (cytochrome P450 family 4 subfamily A member 22)
- DBN1 (drebrin 1)
- DMTN (dematin actin binding protein)
- FXYD7 (FXYD domain containing ion transport regulator 7)
- GDAP1 (ganglioside induced differentiation associated protein 1)
- GLP1R (glucagon like peptide 1 receptor)
- GRAP2 (GRB2 related adaptor protein 2)
- HHIPL1 (HHIP like 1)
- HILPDA (hypoxia inducible lipid droplet associated)
- HMGXB4 (HMG-box containing 4)
- HPN (hepsin)
- IRAK1 (interleukin 1 receptor associated kinase 1)
- KRTAP24-1 (keratin associated protein 24-1)
- LYNX1 (Ly6/neurotoxin 1)
- LYNX1-SLURP2 (LYNX1-SLURP2 readthrough)
- MON1A (MON1 vesicular trafficking associated A)
- MYBBP1A (MYB binding protein 1a)
- NAALADL2 (N-acetylated alpha-linked acidic dipeptidase like 2)
- NPR3 (natriuretic peptide receptor 3)
- PAQR8 (progestin and adipoQ receptor family member 8)
- PRPF38A (pre-mRNA processing factor 38A)
- PTGIS (prostaglandin I2 synthase)
- RXRB (retinoid X receptor beta)
- SLC5A10 (solute carrier family 5 member 10)
- SST (somatostatin)
- SUV39H1 (SUV39H1 histone lysine methyltransferase)
- SYT7 (synaptotagmin 7)
- SYTL5 (synaptotagmin like 5)
- TBCEL (tubulin folding cofactor E like)
- TMEM150A (transmembrane protein 150A)
- TMEM184A (transmembrane protein 184A)
- TMEM213 (transmembrane protein 213)
- TPP1 (tripeptidyl peptidase 1)
- TRIM62 (tripartite motif containing 62)
- TRIM66 (tripartite motif containing 66)
- WNT4 (Wnt family member 4)
